Organism: Mus musculus
Source: Mouse Genome Informatics, Mammalian Phenotype annotations of single-gene genotypes

Genes whose perturbation gives this phenotype (29):
- Morc2a (microrchidia 2A): Morc2a<em1(IMPC)Wtsi>/Morc2a<em1(IMPC)Wtsi>
- Hoxb5 (homeobox B5): Hoxb5<tm1Mrc>/Hoxb5<tm1Mrc> PMID:7828847
- Tent5a (terminal nucleotidyltransferase 5A): Tent5a<m1Mhda>/Tent5a<m1Mhda> PMID:26803617; Tent5a<em1(IMPC)Ccpcz>/Tent5a<em1(IMPC)Ccpcz>
- Fgfr2 (fibroblast growth factor receptor 2): Fgfr2<tm3Dsn>/Fgfr2<tm3Dsn> PMID:11180951
- Smpd3 (sphingomyelin phosphodiesterase 3, neutral): Smpd3<fro>/Smpd3<fro> PMID:8456819
- Pax1 (paired box 1): Pax1<un-i>/Pax1<un-i> PMID:16093716; Pax1<un>/Pax1<un> PMID:24538930; Pax1<tm1Neu>/Pax1<tm1Neu> PMID:9671740
- Col2a1 (collagen, type II, alpha 1): Col2a1<tm1Dshh>/Col2a1<tm1Dshh> PMID:24475193
- Cxxc5 (CXXC finger 5): Cxxc5<tm1Kych>/Cxxc5<tm1Kych> PMID:25633194
- Hectd2 (HECT domain E3 ubiquitin protein ligase 2): Hectd2<tm1b(KOMP)Wtsi>/Hectd2<tm1b(KOMP)Wtsi>
- kkt (kyphoscoliosis kinked tail): kkt/kkt PMID:10656775
- Sirt1 (sirtuin 1): Sirt1<tm1b(EUCOMM)Wtsi>/Sirt1<+>
- Bmper (BMP-binding endothelial regulator): Bmper<tm1Ysas>/Bmper<tm1Ysas> PMID:17035289; Bmper<tm2Ysas>/Bmper<tm2Ysas> PMID:17035289
- Dbf (doublefoot): Dbf/Dbf<+> PMID:9062079
- Ccd (cleidocranial dysplasia): Ccd/Ccd<+> PMID:8270769
- Tbx15 (T-box 15): Tbx15<tm1Akis>/Tbx15<tm1Akis> PMID:15652702
- Cbfb (core binding factor beta): Cbfb<tm2.1Spe>/Cbfb<tm2.1Spe> PMID:16940420; Cbfb<tm1Spe>/Cbfb<tm2.1Spe> PMID:16940420
- Fgf10 (fibroblast growth factor 10): Fgf10<tm1Ska>/Fgf10<tm1Ska> PMID:9916808
- Lmna (lamin A): Lmna<tm2Stw>/Lmna<tm2Stw> PMID:12748643
- Sox9 (SRY (sex determining region Y)-box 9): Sox9<tm1Crm>/Sox9<+> PMID:11371614
- Pbx1 (pre B cell leukemia homeobox 1): Pbx1<tm1Mlc>/Pbx1<tm1Mlc> PMID:11566859
- Tram2 (translocating chain-associating membrane protein 2): Tram2<tm1a(KOMP)Wtsi>/Tram2<tm1a(KOMP)Wtsi>
- Pdgfra (platelet derived growth factor receptor, alpha polypeptide): Pdgfra<tm2Sor>/Pdgfra<tm2Sor> PMID:9226440; Pdgfra<tm1Sor>/Pdgfra<tm1Sor> PMID:9226440
- Cyp27b1 (cytochrome P450, family 27, subfamily b, polypeptide 1): Cyp27b1<tm1b(EUCOMM)Hmgu>/Cyp27b1<tm1b(EUCOMM)Hmgu>
- Cbx2 (chromobox 2): Cbx2<tm1Cim>/Cbx2<tm1Cim> PMID:9043087
- Enpp1 (ectonucleotide pyrophosphatase/phosphodiesterase 1): Enpp1<em1(IMPC)Ccpcz>/Enpp1<em1(IMPC)Ccpcz>
- sy (shaker-with-syndactylism deletion region): sy/sy
- Foxc1 (forkhead box C1): Foxc1<ch>/Foxc1<ch>
- crf9: crf9/crf9 PMID:12955145
- Vps25 (vacuolar protein sorting 25): Vps25<m1Lis>/Vps25<m1Lis> PMID:25373905

Further genes annotated to more specific terms (16):
- Bpnt2 (3'(2'), 5'-bisphosphate nucleotidase 2)
- Cacna1s (calcium channel, voltage-dependent, L type, alpha 1S subunit)
- Chd7 (chromodomain helicase DNA binding protein 7)
- Chst11 (carbohydrate sulfotransferase 11)
- Gsc (goosecoid homeobox)
- Hapln1 (hyaluronan and proteoglycan link protein 1)
- Ihh (Indian hedgehog)
- Lmx1b (LIM homeobox transcription factor 1 beta)
- Nabp2 (nucleic acid binding protein 2)
- Npr2 (natriuretic peptide receptor 2)
- Pds5b (PDS5 cohesin associated factor B)
- Postn (periostin, osteoblast specific factor)
- Ptch1 (patched 1)
- Tnni2 (troponin I, skeletal, fast 2)
- Wnt7a (WNT family member 7A)
- Zeb1 (zinc finger E-box binding homeobox 1)

Phenotype: abnormal scapula morphology
any structural anomaly of either or both of the large, flat bones of the back part of the shoulder
Identifier: MP:0000149
Parent terms: is a abnormal pectoral girdle bone morphology
Child terms with annotated genes: scapular bone foramen (6); small scapula (17); abnormal acromion morphology (5); abnormal scapular spine morphology (4); abnormal glenoid fossa morphology (2); abnormal scapular coracoid process morphology (1)
